Relations of Homo sapiens SMAD7 in curated interaction databases, through Pathway Commons

SMAD7 interacts with ACVR1 (BioGRID) [PMID 20663871]; ACVR1B (IntAct/BioGRID/HPRD) [PMID 12023024, 16720724, 20663871]; ACVR2B (BioGRID) [PMID 20663871]; AKT1 (BioGRID/HPRD) [PMID 16362038]; ARK2C (IntAct/DIP) [PMID 23610558]; ASH1L (BIND/IntAct/BioGRID/HPRD) [PMID 15231748]; ATM (BioGRID) [PMID 17172861]; AXIN1 (IntAct/BioGRID/HPRD) [PMID 16601693, 18593713]; AXIN2 (BioGRID/HPRD) [PMID 16601693, 24584437, 27292644]; BAMBI (BioGRID) [PMID 19758997]; BMPR1A (BioGRID) [PMID 15148321, 20663871]; BMPR1B (BIND/HPRD) [PMID 15761153]; BMPR2 (BioGRID) [PMID 20663871]; CBL (BioGRID) [PMID 26055326]; CCN4 (HPRD) [PMID 16601693]; CDH1 (BioGRID) [PMID 18593713]; CHIT1 (BioGRID) [PMID 33961781]; COPS5 (IntAct/BioGRID) [PMID 14993265]; CTNNB1 (BioGRID/HPRD) [PMID 15684397, 18593713]; CUL4A (BioGRID) [PMID 30945288]; CUL4B (BioGRID) [PMID 30945288]; CXXC5 (IntAct/BioGRID/HPRD) [PMID 15231748]; CYLD (BioGRID) [PMID 30315770, 35332268]; DCAF16 (BioGRID) [PMID 33961781]; DVL1 (BioGRID/HPRD) [PMID 12650946].
SMAD7 interacts with EP300 (BioGRID/HPRD) [PMID 12408818]; ERBIN (BioGRID/HPRD) [PMID 12650946]; FKBP1A (IntAct/BioGRID) [PMID 16720724]; HAT1 (HPRD) [PMID 12408818]; HDAC1 (BioGRID) [PMID 15831498, 15831516]; HDAC2 (BioGRID) [PMID 15831498, 15831516]; HDAC3 (BioGRID) [PMID 15831498, 15831516]; HDAC5 (BioGRID) [PMID 15831498, 15831516]; HDAC6 (BioGRID) [PMID 15831498, 15831516]; HERC3 (BioGRID) [PMID 35332268]; HEYL (BIND/IntAct/BioGRID/HPRD) [PMID 15231748]; ITCH (BioGRID) [PMID 15946939, 22773947, 28400336, 33961781]; KAT2B (BioGRID) [PMID 16285943]; KDM2A (BIND/IntAct/BioGRID/HPRD) [PMID 15231748]; LEF1 (BioGRID/HPRD) [PMID 15684397, 15750622]; MAP2K3 (BioGRID/HPRD) [PMID 12589052]; MAP2K6 (BioGRID/HPRD) [PMID 12589052]; MAP3K7 (BioGRID/HPRD) [PMID 12589052]; MAPK14 (BioGRID/HPRD) [PMID 12589052, 17172861]; MBD1 (BIND/HPRD) [PMID 15231748]; MED24 (BioGRID) [PMID 27703004]; MRTFB (BIND/IntAct/BioGRID) [PMID 15231748]; MYC (BioGRID) [PMID 24259667]; MYOD1 (IntAct/BioGRID/HPRD) [PMID 15231748]; NEDD4 (BioGRID) [PMID 15496141, 22773947].
SMAD7 interacts with NEDD4L (IntAct/DIP/BioGRID) [PMID 15496141, 19917253, 22773947, 22921829, 33961781]; NR4A1 (BioGRID) [PMID 24584437]; OTUD1 (BioGRID) [PMID 29235476, 35484112]; OVOL1 (BioGRID) [PMID 35484112]; OVOL2 (BioGRID) [PMID 35484112]; PARD3 (BioGRID/HPRD) [PMID 12650946]; PIAS1 (IntAct/BioGRID/HPRD) [PMID 15231748]; PIAS4 (IntAct/BioGRID/HPRD) [PMID 12815042, 15231748]; PKHD1 (BioGRID/HPRD) [PMID 12650946]; PPP1R15A (BioGRID) [PMID 14718519]; PRMT7 (BioGRID) [PMID 33961781]; PSME3 (BioGRID) [PMID 31243343]; PSMG1 (BioGRID) [PMID 33961781]; PSMG2 (BioGRID) [PMID 33961781]; RLIM (BioGRID) [PMID 29235476, 35484112]; RNF111 (BioGRID/HPRD) [PMID 14657019, 16601693, 17510063, 23530056, 27292644, 35484112]; RPS27A (IntAct/DIP) [PMID 16601693, 23610558]; SASH3 (BIND/HPRD) [PMID 15761153]; SETD7 (BioGRID) [PMID 27292644]; SIRT1 (IntAct/BioGRID) [PMID 17098745]; SKP2 (BioGRID) [PMID 24259667]; SMAD1 (BioGRID) [PMID 26555259]; SMAD2 (BioGRID) [PMID 17438144, 26555259]; SMAD3 (BioGRID/HPRD) [PMID 16601693, 26555259]; SMAD4 (BioGRID) [PMID 15817471, 17438144, 26555259].
SMAD7 interacts with SMAD6 (BioGRID/HPRD) [PMID 9256479, 16601693, 26555259]; SMAD9 (BioGRID) [PMID 26555259]; SMURF1 (BIND/IntAct/DIP/BioGRID/HPRD) [PMID 11278251, 12151385, 12519765, 14722617, 15221015, 15761153 and 10 more]; SMURF2 (BIND/IntAct/DIP/BioGRID/HPRD) [PMID 11163210, 14722617, 15221015, 15231748, 15761153, 16061177 and 14 more]; SOX13 (IntAct/BioGRID/HPRD) [PMID 15231748]; SOX5 (BIND/IntAct/BioGRID/HPRD) [PMID 15231748]; SOX7 (BIND/IntAct/BioGRID/HPRD) [PMID 15231748]; SRF (BioGRID) [PMID 16690609]; STAMBP (BioGRID/HPRD) [PMID 11483516]; STAMBPL1 (HPRD) [PMID 14728725]; STRAP (BioGRID/HPRD) [PMID 9856985, 10757800, 17314099]; TAB1 (BioGRID/HPRD) [PMID 11737269, 12589052]; TAB2 (BioGRID) [PMID 17384642]; TAB3 (BioGRID) [PMID 17384642]; TBR1 (BioGRID) [PMID 30980801]; TCF7L2 (BioGRID) [PMID 15684397]; TGFB1I1 (BioGRID) [PMID 18762808]; TGFBR1 (BIND/BioGRID/HPRD) [PMID 9215638, 9335507, 10757800, 11163210, 11278251, 12151385 and 19 more]; TGFBR2 (BioGRID/HPRD) [PMID 9335507, 11163210, 11278251, 25149540]; TNIP2 (BioGRID) [PMID 27609421]; TOLLIP (BioGRID) [PMID 23027871]; TOP3B (BioGRID) [PMID 35748872]; TP53 (BioGRID) [PMID 17172861]; TRIM37 (BioGRID) [PMID 32916597]; TSC22D1 (BioGRID) [PMID 21791611].
SMAD7 interacts with TTF1 (IntAct/BioGRID/HPRD) [PMID 15231748]; TTF2 (IntAct/BioGRID/HPRD) [PMID 15231748]; UBA52 (IntAct/DIP) [PMID 16601693, 23610558]; UBB (IntAct/DIP) [PMID 16601693, 23610558]; UBC (IntAct/DIP) [PMID 16601693, 23610558]; UBE2L3 (BIND/BioGRID) [PMID 16061177]; UBE2O (BioGRID) [PMID 23455153]; UCHL5 (BioGRID) [PMID 16027725, 17052192]; USP11 (BioGRID) [PMID 22773947, 24850914]; USP15 (BioGRID) [PMID 22344298, 30980801, 36213818]; USP2 (BioGRID) [PMID 35332268]; USP26 (BioGRID) [PMID 35484112]; VNN1 (BioGRID) [PMID 33961781]; WWP1 (BioGRID) [PMID 15221015, 15359284, 22773947]; WWP2 (BIND/IntAct/BioGRID) [PMID 15761153, 21258410, 22773947, 31546607]; XRCC6 (BIND/IntAct/BioGRID/HPRD) [PMID 15231748]; YAP1 (IntAct/DIP/BioGRID/HPRD) [PMID 12118366, 22921829, 25283809]; ZBTB11 (BIND/IntAct/BioGRID/HPRD) [PMID 15231748]; ZBTB44 (BIND/HPRD) [PMID 15231748]; ZEB1 (BioGRID) [PMID 20514018]; ZNF107 (IntAct/BioGRID/HPRD) [PMID 15231748].
SMAD7 is in a complex with SMURF1 (CORUM) [PMID 11278251]; SMURF2 (CORUM) [PMID 11163210]; TGFBR1 (CORUM) [PMID 11057902, 11163210, 11278251]; TGFBR2 (CORUM) [PMID 11163210, 11278251].